# developmental and epileptic encephalopathy 7

Organism: Homo sapiens
Source: Rat Genome Database disease ontology annotations
Evidence codes: IAGP association of genotype and phenotype; ISS sequence or structural similarity

A developmental and epileptic encephalopathy characterized by infantile onset of refractory seizures, delayed neurological development, and persistent neurologic abnormalities that has material basis in heterozygous mutation in the KCNQ2 gene on chromosome 20q13.

Genes annotated directly (2):
- IL6ST (interleukin 6 cytokine family signal transducer): IAGP from ClinVar PMID:25741868
- KCNQ2 (potassium voltage-gated channel subfamily Q member 2): IAGP from ClinVar; IAGP from OMIM; IAGP from ClinVar PMID:10482260; 36 more

Identifier: DOID:0080462
Synonyms: DEE7; early infantile epileptic encephalopathy 7; EIEE7; KCNQ2-related epileptic encephalopathy; KCNQ2-related neonatal epileptic encephalopathy
Parent terms: is a early infantile epileptic encephalopathy; is a autosomal dominant disease; is a developmental and epileptic encephalopathy
